# adult behavior

Organism: Danio rerio
Source: Gene Ontology annotations
Aspect: biological process
Evidence codes: IBA biological aspect of ancestor; IEA electronic annotation

Behavior in a fully developed and mature organism.

Genes annotated directly (1):
- drd4-rs (dopamine receptor D4 related sequence): involved in, IEA

Genes annotated directly: involved in, IBA (4):
nrxn3b, nrxn3a, nrxn1a, nrxn1b

Further genes annotated to more specific terms (9):
- si:ch211-191i18.4 (si:ch211-191i18.4)
- tdp1 (tyrosyl-DNA phosphodiesterase 1)
- nomo (nodal modulator)
- cct8 (chaperonin containing TCP1, subunit 8 (theta))
- cart3 (cocaine- and amphetamine-regulated transcript 3)
- drd3 (dopamine receptor D3)
- cart1 (cocaine- and amphetamine-regulated transcript 1)
- agrp (agouti related neuropeptide)
- gabbr1b (gamma-aminobutyric acid type B receptor subunit 1b)

Identifier: GO:0030534
Synonyms: adult behavioral response to stimulus; adult behaviour; adult behavioural response to stimulus
Parent terms: is a behavior
Child terms with annotated genes: adult feeding behavior (4); adult locomotory behavior (2); behavioral response to nicotine (2); behavioral response to cocaine (1)
